Organism: Homo sapiens
Source: Harmonizome dataset HMDB Metabolites of Enzymes
Set type: metabolite
Association: protein-metabolite associations by manual literature curation
Measurement: association by literature curation

Genes (34):
APOA1, APOA4, APOA5, APOB, APOC3, APOE, CD36, CEL, CES1, CETP, CPT1A, CPT1B, CPT2, DGAT1, DGAT2, LIPA, LIPC, LIPE, LIPF, LIPG, LPL, MGLL, MOGAT1, MOGAT2, MOGAT3,
MTTP, P4HB, PLB1, PNLIP, PNLIPRP1, PNLIPRP2, PNPLA3, PNPLA4, SLC27A1

Gene set: TG(18:1(9Z)/14:1(9Z)/18:4(6Z,9Z,12Z,15Z))
Link: http://www.hmdb.ca/metabolites/HMDB49855
